Gene set: MHC2-Mediated Antigen Presentation
Species: Homo sapiens
Database: Enrichr library Elsevier Pathway Collection
Set type: genes taking part in a curated pathway
Resource: http://www.transgene.ru/disease-pathways/

Genes (10):
CD4 HLA-DOA HLA-DMB CD74 LGMN IFNG CTSS HLA-DOB HLA-DMA IFI30
